Aquaporin-mediated transport
Homo sapiens, Harmonizome dataset Reactome Pathways 2014

Link: http://www.reactome.org/PathwayBrowser/#/R-HSA-445717
Set type: pathway

Genes (51):
GNG10, GNG2, GNG11, PRKACG, GNGT2, GNG8, AQP9, PRKACB, PRKACA, AQP4, MYO5B, AQP6, AQP1, RAB11A, GNAS, AQP8, PRKAR2A, AQP11, AQP5, GNB3, ADCY3, ADCY7, MIP, GNG4, ADCY6,
GNG13, PRKAR1A, AQP10, ADCY9, ADCY5, GNG7, GNB1, ADCY4, GNGT1, RAB11FIP2, GNG12, GNB4, AVPR2, GNB2, AQP3, AQP2, GNG3, AVP, ADCY8, ADCY1, ADCY2, GNG5, PRKAR2B, GNB5, PRKAR1B,
AQP7
